Organism: Saccharomyces cerevisiae S288C
Source: Gene Ontology annotations
Aspect: molecular function
Evidence codes: EXP inferred from experiment; IBA biological aspect of ancestor; IDA direct assay; IEA electronic annotation; IMP mutant phenotype

Genes annotated directly (2):
- RAM1: contributes to, IDA (has input SKT5) PMID:17142567; IMP (has input SKT5) PMID:17142567; IBA | enables, EXP PMID:8424764; EXP PMID:8527442; EXP PMID:9174352; IDA PMID:9380709; 1 more
- RAM2: contributes to, IDA (has input SKT5) PMID:17142567; IBA | enables, IDA PMID:1763050; EXP PMID:8424764; EXP PMID:8527442; EXP PMID:9174352; 1 more

Complexes and other annotated entities (1):
- Protein farnesyltransferase complex: enables, IDA PMID:8424764

GO term: protein farnesyltransferase activity
Catalysis of the reaction: L-cysteinyl-[protein] + (2E,6E)-farnesyl diphosphate = S-(2E,6E)-farnesyl-L-cysteinyl-[protein] + diphosphate.
Identifier: GO:0004660
Synonyms: protein-cysteine farnesyltransferase activity
Parent terms: is a protein prenyltransferase activity
